Organism: Rattus norvegicus
Source: miEAA, miRWalk Diseases mature

microRNAs (4):
- rno-miR-34a-5p
- rno-miR-132-3p
- rno-miR-200b-3p
- rno-miR-127-3p

microRNA set: Liver Diseases
